# cytosol (part 2 of 2)

Organism: Escherichia coli K-12
Source: Gene Ontology annotations
Aspect: cellular component
Evidence codes: EXP inferred from experiment; HDA high-throughput direct assay; IBA biological aspect of ancestor; IC inferred by curator; IDA direct assay; IEA electronic annotation; ISM sequence model; ISS sequence or structural similarity; NAS non-traceable author statement; RCA reviewed computational analysis; TAS traceable author statement

The part of the cytoplasm that does not contain organelles but which does contain other particulate matter, such as protein complexes.

Genes annotated directly, continued:
- rluB: located in, IDA PMID:18304323; IEA
- rdgC: located in, IDA PMID:18304323
- rhlB: is active in, IBA | located in, IDA PMID:18304323
- xthA (exodeoxyribonuclease III): is active in, IBA | located in, IDA PMID:15911532; IDA PMID:18304323
- ycfH: is active in, IBA | located in, IDA PMID:15911532; IDA PMID:18304323
- wrbA: located in, IDA PMID:15911532; IDA PMID:18304323
- iscU: located in, IDA PMID:15911532; IDA PMID:18304323
- gntR: located in, IDA PMID:15911532; IDA PMID:18304323; IEA
- clpA (ATP-dependent Clp protease ATP-binding subunit ClpA): located in, IDA PMID:18304323
- rpoB (RNA polymerase subunit beta): located in, IDA PMID:15911532; IDA PMID:18304323
- cysE: is active in, IBA | located in, IDA PMID:18304323
- pepT: is active in, IBA | located in, IDA PMID:18304323
- frdB: located in, IDA PMID:10373108; IDA PMID:6754697
- moaD: located in, IDA PMID:18304323
- rcnB: located in, IDA PMID:18304323
- dut: located in, IDA PMID:15911532; HDA PMID:16858726; IDA PMID:18304323
- yfjI: located in, IDA PMID:18304323
- tabA: is active in, IBA | located in, IDA PMID:18304323
- yoaB: is active in, IBA | located in, IDA PMID:18304323
- rnr: is active in, IBA | located in, IDA PMID:18304323; IEA
- thiD: is active in, IBA | located in, IDA PMID:15911532; IDA PMID:18304323
- pdeN: located in, RCA PMID:29514851
- zwf: is active in, IBA | located in, IDA PMID:18304323
- msrA: located in, IDA PMID:15911532; IDA PMID:17272300
- sucD: located in, IDA PMID:15911532; IDA PMID:18304323
- araA: is active in, IBA | located in, IDA PMID:18304323
- bioD: is active in, IBA | located in, IDA PMID:15911532; IDA PMID:18304323
- mutS: is active in, IBA | located in, IDA PMID:18304323; IDA PMID:3014530
- mukB: located in, IDA PMID:18304323
- paaE: located in, NAS PMID:21247899
- hisC: located in, IDA PMID:18304323
- glyS (glycine--tRNA ligase): is active in, IBA | located in, IDA PMID:15911532; HDA PMID:16858726; IDA PMID:18304323
- aroE: is active in, IBA | located in, IDA PMID:18304323
- gapA: located in, IDA PMID:15911532; HDA PMID:16858726; IDA PMID:17309111; IDA PMID:18304323
- ydhR: is active in, IBA | located in, IDA PMID:15911532; IDA PMID:18304323
- acnA: is active in, IBA | located in, IDA PMID:18304323
- ykgE: is active in, IBA | located in, IDA PMID:18304323
- phoR (sensor histidine kinase PhoR): located in, IDA PMID:2187152
- wecC: located in, IDA PMID:18304323
- ttcA: is active in, IBA | located in, IDA PMID:18304323
- ppa: is active in, IBA | located in, HDA PMID:16858726; IDA PMID:18304323; IDA PMID:5329747
- rimJ: located in, IDA PMID:18304323
- rplN: located in, IDA PMID:18304323
- yfcO: located in, IDA PMID:17309111
- menB: is active in, IBA | located in, IDA PMID:15911532; IDA PMID:18304323
- ubiC: is active in, IBA | located in, IDA PMID:1644758
- cspC: located in, IDA PMID:15911532; IDA PMID:18304323; IEA
- thiI (tRNA uridine 4-sulfurtransferase): located in, IDA PMID:18304323
- glyA: is active in, IBA | located in, IDA PMID:15911532; HDA PMID:16858726; IDA PMID:18304323
- yheO: is active in, IBA | located in, IDA PMID:18304323
- rfbB: located in, IDA PMID:15911532; IDA PMID:18304323
- tmk: is active in, IBA | located in, IDA PMID:18304323
- fliF: located in, ISM PMID:26925337
- rplT: located in, IDA PMID:18304323
- rplB: located in, IDA PMID:17309111; IDA PMID:18304323; IEA
- tsaD: located in, IDA PMID:17272300
- pcnB: is active in, IBA | located in, IDA PMID:18304323
- glcB: is active in, IBA | located in, IDA PMID:18304323
- araG: located in, IDA PMID:2445995
- gcvP: is active in, IBA | located in, HDA PMID:16858726; IDA PMID:18304323
- ycdX: is active in, IBA | located in, IDA PMID:18304323
- yjaG (DUF416 domain-containing protein YjaG): located in, IDA PMID:18304323
- ispA: located in, IDA PMID:15911532
- nfo: located in, IC PMID:2453510
- epd (D-erythrose-4-phosphate dehydrogenase): is active in, IBA | located in, IDA PMID:18304323
- leuD: located in, IDA PMID:15911532; IDA PMID:18304323
- grpE: is active in, IBA | located in, IDA PMID:15911532; IDA PMID:18304323
- yfcL: located in, IDA PMID:18304323
- yidA: is active in, IBA | located in, IDA PMID:15911532; IDA PMID:18304323
- cysB: located in, IDA PMID:18304323
- fis (DNA-binding transcriptional dual regulator Fis): located in, IDA PMID:15911532; IDA PMID:18304323
- gltX: is active in, IBA | located in, IDA PMID:15911532; IDA PMID:18304323
- glyQ: located in, IDA PMID:18304323
- ppk: located in, HDA PMID:16858726
- rraA: is active in, IBA | located in, IDA PMID:18304323
- metE: is active in, IBA | located in, IDA PMID:18304323
- fmt: is active in, IBA | located in, IDA PMID:15911532; IDA PMID:18304323
- nadB: located in, IDA PMID:18304323
- yffS: located in, IDA PMID:18304323
- yggS: located in, IDA PMID:15911532; IDA PMID:18304323
- yigL (phosphosugar phosphatase YigL): located in, IDA PMID:15911532; IDA PMID:18304323
- yjgA: is active in, IBA | located in, IDA PMID:18304323
- yqjK: located in, IDA PMID:17309111
- purE: is active in, IBA | located in, IDA PMID:15911532; HDA PMID:16858726; IDA PMID:18304323
- ssb: located in, IDA PMID:18304323
- mtfA (Mlc titration factor): is active in, IBA | located in, IDA PMID:16855233
- smpB: is active in, IBA | located in, IDA PMID:18304323
- fur: is active in, IBA | located in, IDA PMID:15911532; IDA PMID:18304323
- bcp: located in, IDA PMID:15911532; IDA PMID:18304323
- hpf: is active in, IBA | located in, IDA PMID:18304323
- melA: is active in, IBA | located in, IDA PMID:2159786
- lpd: located in, IDA PMID:15911532; HDA PMID:16858726; IDA PMID:18304323
- hha: located in, IDA PMID:18304323
- manX: located in, HDA PMID:16858726; IDA PMID:2999119
- mdh: located in, HDA PMID:16858726; IDA PMID:18304323
- folA: is active in, IBA | located in, IDA PMID:15911532
- yggR: is active in, IBA | located in, IDA PMID:18304323
- udk: located in, IDA PMID:15911532; IDA PMID:18304323
- rsmH (16S rRNA m(4)C1402 methyltransferase): located in, IDA PMID:17309111
- hpt: is active in, IBA | located in, IDA PMID:15911532; IDA PMID:18304323
- rluD: is active in, IBA | located in, IDA PMID:18304323
- chbA: located in, IDA PMID:10913122
- PII-1: is active in, IBA | located in, IDA PMID:15911532; IDA PMID:18304323
- hemC: located in, IDA PMID:15911532; IDA PMID:18304323
- sdaA: located in, IDA PMID:18304323
- fdhD: located in, IDA PMID:18304323
- glnE (fused glutamine synthetase deadenylase/glutamine synthetase adenylyltransferase): is active in, IBA | located in, IDA PMID:18304323
- purN: is active in, IBA | located in, IDA PMID:18304323
- ftnB: is active in, IBA | located in, IDA PMID:17309111
- hda: located in, IDA PMID:17309111
- purL: located in, IDA PMID:18304323
- carA: located in, IDA PMID:15911532; HDA PMID:16858726; IDA PMID:18304323
- fre: located in, IDA PMID:18304323
- gmhA: is active in, IBA | located in, IDA PMID:15911532; IDA PMID:18304323
- trxA: is active in, IBA | located in, IDA PMID:15911532; IDA PMID:18304323
- adiA: is active in, IBA | located in, HDA PMID:16858726
- rpoH: located in, IDA PMID:24358019
- der: is active in, IBA | located in, IDA PMID:17272300; IDA PMID:18304323
- ansA: is active in, IBA | located in, IDA PMID:15911532
- glgA: is active in, IBA | located in, IDA PMID:18304323
- queE: located in, IDA PMID:18304323; IDA PMID:27471053
- rpe: is active in, IBA | located in, IDA PMID:15911532; IDA PMID:18304323
- tyrR: located in, IDA PMID:15911532; IDA PMID:18304323
- rpsO: located in, IDA PMID:18304323
- ravA: is active in, IBA | located in, IDA PMID:24454883
- upp: is active in, IBA | located in, IDA PMID:15911532; HDA PMID:16858726; IDA PMID:18304323
- ribE (6,7-dimethyl-8-ribityllumazine synthase): is active in, IBA | located in, IDA PMID:15911532; IDA PMID:18304323
- rraB: located in, IDA PMID:18304323
- yjiA: located in, IDA PMID:18304323
- pyrH: is active in, IBA | located in, IDA PMID:15911532; IDA PMID:17272300; IDA PMID:18304323
- dnaE: located in, IDA PMID:18304323
- galK: is active in, IBA | located in, IDA PMID:18304323
- tehB: located in, IDA PMID:15911532; IDA PMID:18304323
- cspG (cold shock protein CspG): located in, IDA PMID:18304323; IEA
- deaD: is active in, IBA | located in, IDA PMID:18304323
- bglA: is active in, IBA | located in, IDA PMID:18304323
- prs: located in, IDA PMID:15911532; IDA PMID:18304323
- tktA: is active in, IBA | located in, IDA PMID:15911532; IDA PMID:18304323; IEA
- fumB (fumarase B): is active in, IBA | located in, HDA PMID:16858726
- gcvR: is active in, IBA | located in, IDA PMID:18304323
- iclR: is active in, IBA | located in, IDA PMID:18304323
- ppnN: is active in, IBA | located in, IDA PMID:18304323
- rlmB (23S rRNA 2'-O-ribose G2251 methyltransferase): is active in, IBA | located in, IDA PMID:15911532; IDA PMID:18304323
- yaiL: located in, IDA PMID:18304323
- fucO: located in, IDA PMID:15911532
- dpiB: located in, ISM PMID:19202292
- yhbP: located in, IDA PMID:18304323
- purF: located in, HDA PMID:16858726; IDA PMID:18304323
- iscX: is active in, IBA | located in, IDA PMID:18304323
- murF: located in, IDA PMID:18304323
- lysS: is active in, IBA | located in, HDA PMID:16858726; IDA PMID:18304323; IEA
- viaA: is active in, IBA | located in, IDA PMID:18304323; IDA PMID:24454883
- pdeB: located in, RCA PMID:29514851
- nanA: is active in, IBA | located in, IDA PMID:18304323
- cheB: located in, IDA PMID:334749
- allR: is active in, IBA | located in, IDA PMID:18304323
- hemB: is active in, IBA | located in, HDA PMID:16858726; IDA PMID:18304323
- araC: located in, IDA PMID:18304323
- pdeD: located in, RCA PMID:29514851
- rimP (ribosome maturation factor RimP): is active in, IBA | located in, IDA PMID:18304323
- prfC: is active in, IBA | located in, IDA PMID:15911532; IDA PMID:18304323
- rob: is active in, IBA | located in, IDA PMID:18304323
- yiiM: is active in, IBA | located in, IDA PMID:18304323
- pgm: is active in, IBA | located in, IDA PMID:15911532; IDA PMID:18304323
- yfgD (putative oxidoreductase YfgD): located in, IDA PMID:18304323
- pdxY: is active in, IBA | located in, IDA PMID:15911532; IDA PMID:18304323
- gss: located in, IDA PMID:18304323
- gpmM: is active in, IBA | located in, IDA PMID:15911532; IDA PMID:18304323
- pyrF: is active in, IBA | located in, IDA PMID:15911532; IDA PMID:18304323
- nfsB: is active in, IBA | located in, IDA PMID:15911532; HDA PMID:16858726; IDA PMID:18304323
- oxyR: located in, IDA PMID:17309111; IDA PMID:18304323
- fabI: located in, IDA PMID:15911532; IDA PMID:18304323
- putA (fused DNA-binding transcriptional repressor/proline dehydrogenase/1-pyrroline-5-carboxylate dehydrogenase PutA): located in, IDA PMID:6321477
- ilvI: located in, IDA PMID:18304323
- glpB: located in, IDA PMID:15911532; IDA PMID:6282417
- folP: is active in, IBA | located in, IDA PMID:18304323
- rhlE: is active in, IBA | located in, IDA PMID:18304323
- ghrB: is active in, IBA | located in, IDA PMID:15911532; IDA PMID:18304323; IEA
- ldhA: located in, IDA PMID:18304323; IEA
- yibF: located in, IDA PMID:18304323
- lexA: located in, IDA PMID:15911532; IDA PMID:18304323
- rsgA: located in, IDA PMID:18304323
- ileS: is active in, IBA | located in, IDA PMID:18304323
- ycfP: is active in, IBA | located in, IDA PMID:15911532; IDA PMID:18304323
- cheZ: located in, IDA PMID:334749
- rcsC: located in, IDA PMID:2404948
- patA: is active in, IBA | located in, IDA PMID:19440203
- pdxH: is active in, IBA | located in, IDA PMID:18304323
- nagZ: is active in, IBA | located in, IDA PMID:1377; IDA PMID:15911532; IDA PMID:18304323
- nudE (ADP-sugar diphosphatase NudE): is active in, IBA | located in, IDA PMID:15911532; IDA PMID:18304323
- obgE (GTPase ObgE): located in, IDA PMID:15836769; IDA PMID:18304323
- leuB: is active in, IBA | located in, IDA PMID:18304323; EXP PMID:9003442
- cspI: located in, IDA PMID:18304323; IEA
- glpK: is active in, IBA | located in, IDA PMID:15911532; HDA PMID:16858726; IDA PMID:18304323; IDA PMID:8432702; 1 more
- sthA: is active in, IBA | located in, IDA PMID:18304323
- flgD: located in, IDA PMID:15911532
- scpB: located in, ISS
- evgA: located in, IDA PMID:15911532; IDA PMID:18304323
- rsmG: is active in, IBA | located in, IDA PMID:18304323
- tilS: is active in, IBA | located in, IDA PMID:17272300
- pqqL: located in, IDA PMID:15911532
- cspB: located in, IDA PMID:18304323; IEA
- ispG: is active in, IBA | located in, IDA PMID:15911532; IDA PMID:18304323
- seqA: located in, IDA PMID:18304323
- glpA: located in, IDA PMID:6282417
- yecD: is active in, IBA | located in, IDA PMID:18304323
- glnG: located in, IDA PMID:17309111
- alkB: is active in, IC PMID:10950872
- pepP: is active in, IBA | located in, HDA PMID:16858726; IDA PMID:18304323
- lpxD: is active in, IBA | located in, IDA PMID:18304323
- eno: located in, IDA PMID:15911532; HDA PMID:16858726; IDA PMID:18304323
- ycaO: is active in, IBA | located in, IDA PMID:18304323
- lrp: is active in, IBA | located in, IDA PMID:18304323
- malP: is active in, IBA | located in, IDA PMID:18304323
- ddlB: is active in, IBA | located in, IDA PMID:18304323; IEA
- yhbS: located in, IDA PMID:15911532
- ppnP: is active in, IBA | located in, IDA PMID:18304323
- tig: located in, HDA PMID:16858726; IDA PMID:3299381
- ddlA: is active in, IBA | located in, IDA PMID:15911532; IDA PMID:18304323; IEA
- yfeR: is active in, IBA | located in, IDA PMID:18304323
- ihfB: is active in, IBA | located in, IDA PMID:18304323
- dhaL: located in, IDA PMID:15911532; IDA PMID:18304323
- pdxI: located in, IDA PMID:15911532
- rpsM: is active in, IBA | located in, IDA PMID:18304323
- nadK: is active in, IBA | located in, IDA PMID:17272300
- eutB: is active in, IBA | located in, IDA PMID:18304323
- moaB: is active in, IBA | located in, IDA PMID:15911532; IDA PMID:18304323
- truB: located in, IDA PMID:18304323
- leuC: located in, IDA PMID:15911532; IDA PMID:18304323
- acnB: is active in, IBA | located in, IDA PMID:15911532; IDA PMID:18304323; IEA
- dapB: is active in, IBA | located in, HDA PMID:16858726; IDA PMID:18304323
- yajO: is active in, IBA | located in, IDA PMID:15911532; IEA
- yfaA: located in, IDA PMID:18304323
- rpsU: located in, IDA PMID:18304323
- nanE: is active in, IBA | located in, IDA PMID:18304323
- umuC: located in, IC PMID:10430871
- fabG (3-oxoacyl-): located in, IDA PMID:15911532; IDA PMID:18304323
- yfbU: located in, IDA PMID:15911532; IDA PMID:18304323
- aldA: is active in, IBA | located in, IDA PMID:15911532; IDA PMID:18304323
- sucA: is active in, IBA | located in, HDA PMID:16858726; IDA PMID:18304323
- pyrD: located in, IDA PMID:15911532; IDA PMID:18304323
- rlmE: located in, IDA PMID:18304323
- glgB: is active in, IBA | located in, IDA PMID:18304323
- yccU (putative HspQ acetyl donor): is active in, IBA | located in, IDA PMID:15911532; IDA PMID:18304323
- erpA: is active in, IBA | located in, IDA PMID:15911532; IDA PMID:18304323
- kdgR: is active in, IBA | located in, IDA PMID:18304323
- folD: is active in, IBA | located in, IDA PMID:18304323
- orn: located in, IDA PMID:15911532; IDA PMID:18304323
- gpt: is active in, IBA | located in, HDA PMID:16858726; IDA PMID:18304323
- yajL: located in, IDA PMID:15911532; IDA PMID:18304323
- zapA: is active in, IBA | located in, IDA PMID:18304323
- ligA: is active in, IBA | located in, IDA PMID:15911532; IDA PMID:18304323; IDA PMID:23630273
- proS: is active in, IBA | located in, IDA PMID:15911532; HDA PMID:16858726; IDA PMID:18304323
- katG: is active in, IBA | located in, IDA PMID:10068295; HDA PMID:16858726; IEA
- yejL: located in, IDA PMID:18304323
- nagB: is active in, IBA | located in, IDA PMID:18304323; IEA
- ychN: is active in, IBA | located in, IDA PMID:18304323
- rplM: located in, IDA PMID:17309111; IDA PMID:18304323
- add: is active in, IBA | located in, IDA PMID:15911532; IDA PMID:18304323
- murA: is active in, IBA | located in, IDA PMID:15911532; IDA PMID:18304323
- aspS: located in, HDA PMID:16858726; IDA PMID:18304323
- yqfB: is active in, IBA | located in, IDA PMID:18304323
- gcvT: is active in, IBA | located in, IDA PMID:15911532; IDA PMID:18304323
- mnmG: located in, IDA PMID:17062623; IDA PMID:18304323
- frr: is active in, IBA | located in, IDA PMID:15911532; IDA PMID:18304323
- aceA: located in, HDA PMID:16858726
- rlmI: is active in, IBA | located in, IDA PMID:18304323
- rlmN: is active in, IBA | located in, IDA PMID:18304323
- uvrA: is active in, IBA | located in, IDA PMID:17309111; IDA PMID:18304323
- ilvC: is active in, IBA | located in, IDA PMID:18304323; IDA PMID:2653423
- entA: located in, IDA PMID:15911532; IDA PMID:18304323
- hflX (ribosome rescue factor HflX): located in, IDA PMID:18304323
- ymjA: located in, IDA PMID:18304323
- mrp: is active in, IBA | located in, IDA PMID:15911532; IDA PMID:18304323
- rplI: located in, IDA PMID:15911532; IDA PMID:18304323
- tyrS: is active in, IBA | located in, HDA PMID:16858726; IDA PMID:18304323
- ycdY: located in, IDA PMID:18304323
- tmaR: is active in, IBA | located in, IDA PMID:18304323
- mgsA: is active in, IBA | located in, IDA PMID:15911532; IDA PMID:18304323
- yffB: located in, IDA PMID:18304323
- truD: is active in, IBA | located in, IDA PMID:18304323
- paaA (phenylacetyl-CoA 1,2-epoxidase, monooxygenase subunit): is active in, IBA | located in, NAS PMID:21247899
- tatA: located in, IDA PMID:18644791
- gadB (glutamate decarboxylase B): is active in, IBA | located in, HDA PMID:16858726
- guaB: located in, IDA PMID:15911532; HDA PMID:16858726; IDA PMID:18304323
- araD: is active in, IBA | located in, IDA PMID:18304323
- nrdB: located in, HDA PMID:16858726; IDA PMID:17272300; IDA PMID:18304323
- rplF: located in, IDA PMID:18304323
- yhbW: is active in, IBA | located in, IDA PMID:18304323
- waaB: located in, IDA PMID:18304323
- glnA: located in, IDA PMID:15911532; HDA PMID:16858726; IDA PMID:18304323
- tam: is active in, IBA | located in, IDA PMID:10224113
- ubiG: located in, IDA PMID:18304323
- gph: is active in, IBA | located in, IDA PMID:15911532
- fdhF: located in, IDA PMID:7009577
- yeaD: located in, IDA PMID:15911532; IDA PMID:18304323
- trmD: is active in, IBA | located in, IDA PMID:18304323
- ubiT: is active in, IBA | located in, IDA PMID:27766750
- ubiK: is active in, IBA | located in, IDA PMID:15911532; IDA PMID:18304323; IDA PMID:30686758
- flgE (flagellar hook protein FlgE): is active in, IBA | located in, IDA PMID:15911532
- rpsI: located in, IDA PMID:18304323
- elaB: located in, IDA PMID:17309111; IDA PMID:18304323
- tdh: is active in, IBA | located in, HDA PMID:16858726; IDA PMID:18304323
- evgS: located in, ISM PMID:24995530
- ybiW: is active in, IBA | located in, IDA PMID:18304323
- hsdR: is active in, IBA | located in, IDA PMID:18304323
- prmA: is active in, IBA | located in, IDA PMID:18304323
- yibN (putative sulfurtransferase YibN): located in, IDA PMID:17309111; IDA PMID:18304323
- ruvB: located in, IDA PMID:18304323
- secM: is active in, IDA PMID:11172723 | located in, IEA
- dnaN: located in, HDA PMID:16858726; IDA PMID:18304323
- fliH: is active in, IBA | located in, IDA PMID:15911532
- purB: is active in, IBA | located in, IDA PMID:15911532; IDA PMID:18304323
- ghrA: is active in, IBA | located in, IDA PMID:18304323; IEA
- argS: is active in, IBA | located in, IDA PMID:18304323
- ptsN: located in, IDA PMID:18304323
- nudF: is active in, IBA | located in, HDA PMID:16858726; IDA PMID:17309111; IDA PMID:18304323
- galU: is active in, IBA | located in, IDA PMID:15911532; HDA PMID:16858726; IDA PMID:18304323; IEA
- dnaJ: located in, IDA PMID:6220698
- srmB: is active in, IBA | located in, IDA PMID:18304323
- pfkB: is active in, IBA | located in, IDA PMID:15911532; IDA PMID:18304323
- uidA: located in, IDA PMID:17309111
- rsmA: is active in, IBA | located in, IDA PMID:18304323
- crp: is active in, IBA | located in, IDA PMID:18304323
- hisD: is active in, IBA | located in, IDA PMID:15911532; IDA PMID:18304323
- aroA: located in, IDA PMID:18304323
- trmJ: is active in, IBA | located in, IDA PMID:15911532; IDA PMID:18304323
- rplA: located in, IDA PMID:15911532; IDA PMID:18304323
- arcA: is active in, IBA | located in, IDA PMID:18304323
- kdpD: located in, IDA PMID:7499326; ISM PMID:1532388
- cheY: is active in, IBA | located in, IDA PMID:15911532
- rnt: is active in, IBA | located in, IDA PMID:15911532
- baeR: is active in, IBA | located in, IDA PMID:18304323
- rpmG: located in, IDA PMID:18304323
- tsf: is active in, IBA | located in, IDA PMID:15911532; IDA PMID:17309111; IDA PMID:18304323
- fbp: is active in, IBA | located in, IDA PMID:15911532; IDA PMID:18304323
- rplV: located in, IDA PMID:17309111; IDA PMID:18304323
- ybaK: located in, IDA PMID:18304323
- dapA: is active in, IBA | located in, IDA PMID:15911532; HDA PMID:16858726; IDA PMID:18304323
- glmM: is active in, IBA | located in, IDA PMID:15911532; IDA PMID:18304323
- accD: located in, HDA PMID:16858726
- hupA: is active in, IBA | located in, IDA PMID:18304323; IEA
- fabH: located in, IDA PMID:15911532; IDA PMID:18304323
- tesB: is active in, IBA | located in, IDA PMID:18304323
- serC (phosphoserine/phosphohydroxythreonine aminotransferase): located in, IDA PMID:15911532; IDA PMID:18304323
- cytR: located in, IDA PMID:18304323; IEA
- cusS (sensor histidine kinase CusS): located in, RCA PMID:24948475
- rimM: is active in, IBA | located in, IDA PMID:15911532; IDA PMID:18304323
- rho (transcription termination factor Rho): located in, IDA PMID:15911532; IDA PMID:18304323; IEA
- trmA: is active in, IBA | located in, IDA PMID:15911532; IDA PMID:18304323
- clpP: located in, HDA PMID:16858726
- lplA: is active in, IBA | located in, IDA PMID:18304323
- rpoZ (RNA polymerase subunit omega): located in, IDA PMID:15911532; IDA PMID:18304323
- rnb: is active in, IBA | located in, IDA PMID:18304323; IEA
- yqhD: is active in, IBA | located in, IDA PMID:15911532; IDA PMID:18304323
- rsfS: is active in, IBA | located in, IDA PMID:18304323
- arcB: located in, NAS PMID:9286997
- menH: located in, IDA PMID:15911532
- yfiF: is active in, IBA | located in, IDA PMID:18304323
- pta: located in, IDA PMID:15911532; IDA PMID:18304323
- secB: is active in, IBA | located in, IDA PMID:18304323; IDA PMID:2649892
- gdhA: is active in, IBA | located in, IDA PMID:15911532; IDA PMID:18304323
- rplR: located in, IDA PMID:18304323
- tsaB: is active in, IBA | located in, IDA PMID:15911532; IDA PMID:18304323
- kdsC: located in, IDA PMID:18304323
- yccJ: located in, IDA PMID:18304323
- greA: located in, IDA PMID:15911532; IDA PMID:18304323
- minE: located in, IDA PMID:15911532; IDA PMID:18304323
- guaA: is active in, IBA | located in, HDA PMID:16858726; IDA PMID:18304323
- yibL: located in, IDA PMID:18304323
- aspC: is active in, IBA | located in, HDA PMID:16858726
- era: is active in, IBA | located in, IDA PMID:17272300
- gspA (cryptic type II secretion system protein GspA): located in, IDA PMID:18304323
- maeB: located in, HDA PMID:16858726
- speC (constitutive ornithine decarboxylase): is active in, IBA | located in, IDA PMID:18304323
- rpsE: located in, IDA PMID:18304323
- kdgK: is active in, IBA | located in, IDA PMID:15911532; IDA PMID:18304323
- cnoX: located in, IDA PMID:15911532; IDA PMID:16858726; IDA PMID:18304323
- fkpB: is active in, IBA | located in, IDA PMID:18304323
- parC: located in, IDA PMID:18304323
- aroK: is active in, IBA | located in, IDA PMID:15911532; IDA PMID:18304323
- hisG: located in, IDA PMID:15911532; IDA PMID:18304323
- rlmJ: is active in, IBA | located in, IDA PMID:18304323
- ybgI: located in, IDA PMID:15911532; IDA PMID:18304323
- rplC: located in, IDA PMID:18304323
- rpsG (30S ribosomal subunit protein S7): located in, IDA PMID:18304323
- Hsp33: located in, IDA PMID:10025400; IDA PMID:15911532; IDA PMID:18304323
- purH (bifunctional AICAR transformylase/IMP cyclohydrolase): is active in, IBA | located in, IDA PMID:15911532; IDA PMID:18304323
- rpsR: located in, IDA PMID:18304323
- nfi: located in, IC PMID:8206931
- pykF: is active in, IBA | located in, IDA PMID:15911532; HDA PMID:16858726; IDA PMID:18304323
- moeA: is active in, IBA | located in, IDA PMID:11934270; IDA PMID:18304323
- ybeD: is active in, IBA | located in, IDA PMID:18304323
- ltaE: is active in, IBA | located in, IDA PMID:18304323
- rpsC: located in, IDA PMID:18304323
- thrC: located in, IDA PMID:15911532; IDA PMID:18304323
- dnaK: is active in, IBA | located in, IDA PMID:15911532; IDA PMID:18304323
- pheS: located in, IDA PMID:15911532; IDA PMID:18304323
- ydfZ: located in, IDA PMID:18304323
- rpiA: is active in, IBA | located in, IDA PMID:15911532; HDA PMID:16858726; IDA PMID:18304323
- yebC: is active in, IBA | located in, IDA PMID:15911532; IDA PMID:18304323
- ytfP: is active in, IBA | located in, IDA PMID:18304323
- maoP: located in, IDA PMID:15911532; IDA PMID:18304323
- iscA (iron-sulfur cluster insertion protein IscA): is active in, IBA | located in, IDA PMID:15911532; IDA PMID:18304323
- pyrC: is active in, IBA | located in, IDA PMID:15911532; IDA PMID:18304323
- gshB: located in, IDA PMID:15911532; HDA PMID:16858726; IDA PMID:18304323
- entB: is active in, IBA | located in, IDA PMID:10692387; IDA PMID:18304323
- metF: is active in, IBA | located in, IEA
- ilvH: is active in, IBA | located in, IDA PMID:18304323
- ygfZ: located in, IDA PMID:15911532; IDA PMID:18304323
- dxs: is active in, IBA | located in, IDA PMID:17272300
- pepD: is active in, IBA | located in, IDA PMID:15911532; IDA PMID:18304323
- sspB: is active in, IBA | located in, IDA PMID:15911532; IDA PMID:18304323
- trpS: is active in, IBA | located in, IDA PMID:15911532; IDA PMID:18304323; EXP PMID:7925483
- purR: located in, IDA PMID:15911532; IDA PMID:18304323
- gadA: is active in, IBA | located in, HDA PMID:16858726
- yigI: located in, IDA PMID:17309111
- nfuA: located in, IDA PMID:15911532; IDA PMID:18304323
- rpsK: located in, IDA PMID:18304323
- mak: located in, IDA PMID:18304323
- gpmA: is active in, IBA | located in, IDA PMID:15911532; IDA PMID:18304323
- sufC: located in, IDA PMID:15911532; IDA PMID:18304323
- tnaA: located in, HDA PMID:16858726
- ftsA: located in, IDA PMID:15911532
- pheT: located in, IDA PMID:18304323
- holE: located in, IDA PMID:18304323
- yihD (DUF1040 domain-containing protein YihD): located in, IDA PMID:18304323
- ackA: is active in, IBA | located in, IDA PMID:15911532; HDA PMID:16858726; IDA PMID:18304323
- RdsA: is active in, IBA | located in, IDA PMID:18304323
- polA: located in, IDA PMID:18304323
- lon: located in, IDA PMID:15911532; IDA PMID:18304323
- pdxK: is active in, IBA | located in, IDA PMID:15911532; IDA PMID:18304323
- entH: is active in, IBA | located in, IDA PMID:18304323
- serA: located in, IDA PMID:18304323; IEA
- malQ: is active in, IBA | located in, IDA PMID:13844668; IDA PMID:17309111; IDA PMID:18304323
- tgt: is active in, IBA | located in, IDA PMID:18304323
- yfiH: is active in, IBA | located in, IDA PMID:18304323
- ymfJ: located in, IDA PMID:17309111
- gatD: located in, IDA PMID:18304323
- rpsT: is active in, IBA | located in, IDA PMID:18304323
- nusB: is active in, IBA | located in, IDA PMID:15911532; IDA PMID:18304323
- chbB: located in, IDA PMID:10913122
- leuS: is active in, IBA | located in, IDA PMID:18304323
- tpx: located in, IDA PMID:15911532; IDA PMID:18304323; IDA PMID:19054092
- hfq: is active in, IBA | located in, IDA PMID:18304323; IDA PMID:9245691
- suhB: located in, IDA PMID:15911532; IDA PMID:18304323
- nfeR: located in, IDA PMID:18304323
- fldA: located in, IDA PMID:15911532; IDA PMID:18304323
- proA: located in, IDA PMID:15911532; IDA PMID:18304323
- msyB: located in, IDA PMID:18304323

Genes annotated directly: is active in, IBA (141):
insH1 lgoD ydcK ycaK tdcE alr ribA agaI xynR tusD AllK pflD soxS AllF rihC cadC insH8 ydgJ nanQ thiE guaD ydjH hyuA fruK glgP
ascB sgbE phoB yeiG insH21 yieE rhaB yjgH ybhJ insH3 kdpE yedP edd xapA aroL waaQ yjhH yeiL phoH nudK astC pabC yfaX gabD yihV
moaE yghR insH10 pyrR puuE rihB yhfW plaR insH2 insH9 chbF sufA ttdA creB nsrR zur hipH rihA insH4 ebgC btsR ydcI ydjG ulaF yagF
sgcE rfaH tdcD yqeA cusR acpT argD PII-2 dbpA rluA yjhG yagE yjhI rep menI hprR yiaU yegD torR argH yghT gatY tdcA alsE insH7
waaU phnN ilvN basR bidA yqiA rutC rssB dnaQ qseB gluQ yjjV yciA decR fucK gor insH11 ykfA rstA exoX recB yggP cysJ mhpR ybhD
yiiS rdcA marA ybiV insH6 frmB ompR ybjI yrfG yiaL waaC yieK tdcF bglB speF ydjI

Genes annotated directly: located in, IEA (4):
- fliS (flagellar biosynthesis protein FliS)
- cspH (CspA family protein CspH)
- fliT (flagellar biosynthesis protein FliT)
- cspF (cold shock-like protein CspF)

Complexes and other annotated entities (1):
- paaABCE phenylacetyl-CoA monooxygenase complex: located in, NAS PMID:21247899

Further genes annotated to more specific terms (33):
ftsL rpsA rpmA ykgO tusE rpsN rplO ftsB rplP nrdE thiS nrdF rpmI rplW rpmH sufE rpsQ rpmD ykgM rpmJ rne csdA ssuE tusB speG
rpoE rpmC rpsP ssuD tusC csdE tauD rpsB

Identifier: GO:0005829
Parent terms: is a cellular anatomical structure; part of cytoplasm
Child terms with annotated genes: phosphopyruvate hydratase complex (1); cytosolic DNA-directed RNA polymerase complex (7); 6-phosphofructokinase complex (1); ribonucleoside-diphosphate reductase complex (4); 3-isopropylmalate dehydratase complex (2); chaperonin ATPase complex (2); cytosolic ribosome (57); cytosolic proteasome complex (5); H-NS-Hha complex (2); bacterial degradosome (4); H-NS complex (1); molybdopterin adenylyltransferase complex (2); ModE complex (1); alkanesulfonate monooxygenase complex (1); FMN reductase complex (1); taurine dioxygenase complex (1); sulfurtransferase complex (18); diamine N-acetyltransferase complex (1); FtsBL complex (2)
